Term: ICD10:C88
Species: Homo sapiens
Database: DISEASES (Jensen lab), knowledge channel; confidence from 1 to 5

Genes annotated directly (2):
- CXCR4 (C-X-C motif chemokine receptor 4): confidence 5, MedlinePlus
- MYD88 (MYD88 innate immune signal transduction adaptor): confidence 5, MedlinePlus
